Structure: elongation stage spermatid
Species: Drosophila melanogaster
Database: Alliance of Genome Resources curated wild-type expression
Description: A spermatid which is no longer round, in which the nuclear shape changes from round to needle-shaped, and in which the mitochondrial derivatives unfolds, splits into two parts, and elongates along with the growing axoneme, with the two derivatives becoming unequal in size. The mitochondrial derivatives assume a characteristic position to a plane that splits the central pair of axoneme microtubules which changes slightly through elongation.
Identifier: FBbt:00005310
Parent terms: is a spermatid
Child terms with annotated genes: axial complex (4); early-mid elongation-stage spermatid (1); late elongation-stage spermatid (7); mid-late elongation-stage spermatid (8); early elongation stage spermatid (9)

Genes expressed here (39):
- p-cup (presidents-cup): (spermatogenesis, RNA in situ) PMID:18434411
- spaw (spacewatch): (spermatogenesis, RNA in situ) PMID:18434411
- His4:CG31611 (histone H4): (spermatogenesis, immunohistochemistry) PMID:11735001
- s-cup (stanley-cup): (spermatogenesis, RNA in situ) PMID:18434411
- Psa (Puromycin sensitive aminopeptidase): (adult stage, immunohistochemistry) PMID:11819115; (larval stage, immunohistochemistry) PMID:11819115; 4 more
- t-cup (tetleys-cup): (spermatogenesis, RNA in situ) PMID:18434411
- swif (swift-tuttle): (spermatogenesis, RNA in situ) PMID:18434411
- eIF4E5 (eukaryotic translation initiation factor 4E5): (spermatogenesis, immunohistochemistry) PMID:36695474; (adult stage, immunohistochemistry) PMID:36695474; 2 more
- soti (scotti): (adult stage, immunohistochemistry) PMID:20643358; (spermatogenesis, RNA in situ) PMID:18434411
- ProtB (Protamine B): (adult stage, RNA in situ) PMID:23466740; (spermatogenesis, RNA in situ) PMID:23466740
- tomboy40 (tomboy40): (adult stage, RNA in situ) PMID:15304338; (spermatogenesis, RNA in situ) PMID:15304338
- f-cup (flyers-cup): (spermatogenesis, RNA in situ) PMID:18434411
- sunz (sungrazer): (spermatogenesis, RNA in situ) PMID:18434411
- whip (whipple): (spermatogenesis, RNA in situ) PMID:18434411
- blanks (blanks): (adult stage, immunohistochemistry) PMID:21300896
- dila (dilatory): (adult stage, RNA in situ) PMID:21750193
- boly (borrelly): (spermatogenesis, RNA in situ) PMID:18434411
- bb8 (big bubble 8): (adult stage, RNA in situ) PMID:27529784; (adult stage, in situ reporter) PMID:27529784
- cola (comas sola): (spermatogenesis, RNA in situ) PMID:18434411
- hubl (hug-bell): (spermatogenesis, RNA in situ) PMID:18434411
- d-cup (davis-cup): (spermatogenesis, RNA in situ) PMID:18434411
- Pglym87 (Phosphoglyceromutase 87): (spermatogenesis, RNA in situ) PMID:18434411
- Rfx (Rfx): (adult stage, immunohistochemistry) PMID:11335126; (spermatogenesis, immunohistochemistry) PMID:11335126
- h-cup (heineken-cup): (spermatogenesis, RNA in situ) PMID:18434411
- schuy (schumacher-levy): (spermatogenesis, RNA in situ) PMID:18434411
- Prosalpha6T (Proteasome alpha6 subunit, Testis-specific): (adult stage, in situ reporter) PMID:17728345
- tomboy20 (tomboy20): (spermatogenesis, RNA in situ) PMID:15304338; (adult stage, RNA in situ) PMID:15304338
- Pc (Polycomb): (spermatogenesis, in situ reporter)
- Mst77F (Male-specific transcript 77F): (adult stage, RNA in situ) PMID:23466740; (spermatogenesis, RNA in situ) PMID:23466740
- w-cup (world cup): (spermatogenesis, RNA in situ) PMID:18434411
- orb (oo18 RNA-binding protein): (spermatogenesis, RNA in situ) PMID:18434411; (adult stage, immunohistochemistry) PMID:23209437; 1 more
- hale (hale-bopp): (spermatogenesis, RNA in situ) PMID:18434411
- PpD6 (Protein phosphatase D6): (adult stage, RNA in situ) PMID:20632030
- m-cup (mann-cup): (spermatogenesis, RNA in situ) PMID:18434411
- c-cup (calcutta cup): (spermatogenesis, RNA in situ) PMID:18434411
- wa-cup (walker cup): (spermatogenesis, RNA in situ) PMID:18434411
- His2Av (Histone H2A variant): (spermatogenesis, immunohistochemistry) PMID:11735001
- r-cup (ryder cup): (spermatogenesis, RNA in situ) PMID:18434411
- sowi (solwind): (spermatogenesis, RNA in situ) PMID:18434411

Further genes annotated to more specific terms (21):
Cep290 CG15278 CG30356 CG3330 CG4480 chb CNT1 ddbt dj eIF4E1 Fmr1 glob2 glob3 Mzt1 Prosalpha3 Prosalpha3T ProtA Prtl99C Tbce tHMG1 Tpl94D
